Organism: Homo sapiens
Source: miEAA, miRPathDB KEGG mature

microRNAs (1):
hsa-miR-4474-3p

microRNA set: alpha-Linolenic acid metabolism
